GO term: regulation of cytoplasmic mRNA processing body assembly
Species: Drosophila melanogaster
Database: Gene Ontology annotations
Description: Any process that modulates the rate, frequency, or extent of the aggregation, arrangement and bonding together of proteins and RNA molecules to form a cytoplasmic mRNA processing body.
Identifier: GO:0010603
Parent terms: is a regulation of organelle assembly
Regulates: regulates P-body assembly
Child terms with annotated genes: positive regulation of cytoplasmic mRNA processing body assembly (3); negative regulation of cytoplasmic mRNA processing body assembly (2)
Aspect: biological process
Evidence codes: IMP mutant phenotype

Genes annotated directly (4):
- DCP1 (Decapping protein 1): involved in, IMP PMID:18708044
- DCP2 (Decapping protein 2): involved in, IMP PMID:18708044
- Hecw (Hecw ubiquitin protein ligase): involved in, IMP PMID:34531401
- pcm (pacman): involved in, IMP PMID:18708044

Further genes annotated to more specific terms (5):
PAN2 PAN3 plu png stau
